Gene list: Phobia, Social
Species: Homo sapiens
Database: Enrichr library DisGeNET
Set type: genes associated with a disease
Resource: https://www.disgenet.org

Genes (15):
ALAD BDNF BMAL2 DRD2 DYNLL2 HTR1A MANEA OXT OXTR PSAP RGS2 SLC2A9 SLC6A2 SLC6A3 SLC6A4
